# Skin Abnormalities

Organism: Homo sapiens
Source: Enrichr library DisGeNET
Set type: genes associated with a disease
Resource: https://www.disgenet.org

Genes (58):
JUP LORICRIN PLG SPTLC1 IL17B GJB3 NF2 NOTCH3 TUBB COL11A2 SUPV3L1 SLC19A2 GORAB CHUK SAMD9 SOD2 MPZL3 TP63 SMO SUCLG1 CHRM3 FKBP10 NLRP3 IL1RAP RECQL4
FGFR2 IRF6 MMP2 ECM1 TAT ZNF592 ATIC KRIT1 ZNF469 RET IL36R APOC1 CTSC WDR73 IL20 VDR AAGAB APAF1 NANS ERCC2 GLMN MYH3 GNAS SERPINE1 BCO1
ATP7A KCTD1 CPN1 IL36A GJB2 HYAL1 COL7A1 WAS
